Organism: Homo sapiens
Source: miEAA, miRTarBase mature

microRNAs (15):
hsa-miR-660-3p, hsa-miR-1976, hsa-miR-365a-3p, hsa-miR-106a-5p, hsa-miR-365b-3p, hsa-miR-103a-2-5p, hsa-miR-6893-3p, hsa-miR-4290, hsa-miR-5695, hsa-miR-519e-5p, hsa-miR-370-3p, hsa-miR-23b-3p, hsa-miR-515-5p, hsa-miR-4667-3p, hsa-miR-519d-5p

microRNA set: CYB561D1
